rhizomelic chondrodysplasia punctata
Homo sapiens, Alliance of Genome Resources disease annotations

A chondrodysplasia punctata that is characterized by disproportionately short stature primarily affecting the proximal parts of the extremities, a typical facial appearance including a broad nasal bridge, epicanthus, high-arched palate, dysplastic external ears, and micrognathia, congenital contractures, characteristic ocular involvement, dwarfism, and severe mental retardation with spasticity.

Identifier: DOID:2580
Synonyms: chondrodysplasia punctata, rhizomelic form; rhizomelic chondrodysplasia punctatas
Parent terms: is a autosomal recessive disease; is a chondrodysplasia punctata; is a peroxisomal disease
Child terms with annotated genes: rhizomelic chondrodysplasia punctate type 4 (1); rhizomelic chondrodysplasia punctata type 1 (1); rhizomelic chondrodysplasia punctata type 2 (1); rhizomelic chondrodysplasia punctata type 3 (1); rhizomelic chondrodysplasia punctata type 5 (1)
Evidence codes: IDA direct assay

Associated genes (1):
- AGPS (alkylglycerone phosphate synthase): implicated, IDA PMID:9553082

Further genes annotated to more specific terms (4):
- FAR1 (fatty acyl-CoA reductase 1)
- GNPAT (glyceronephosphate O-acyltransferase)
- PEX5 (peroxisomal biogenesis factor 5)
- PEX7 (peroxisomal biogenesis factor 7)
